# Rafiq syndrome

Organism: Homo sapiens
Source: Rat Genome Database disease ontology annotations
Evidence codes: IAGP association of genotype and phenotype

An autosomal recessive intellectual developmental disorder that is characterized by variably impaired intellectual and motor development, a characteristic facial dysmorphism, truncal obesity, and hypotonia and that has material basis in homozygous mutation in the MAN1B1 gene on chromosome 9q34.

Genes annotated directly (1):
- MAN1B1 (mannosidase alpha class 1B member 1): IAGP from ClinVar; IAGP from OMIM; IAGP from ClinVar PMID:16199547; 9 more

Identifier: DOID:0081097
Synonyms: CDG2U; MAN1B1-CDG; MAN1B1-RELATED CONDITION; MAN1B1-RELATED DISORDER; Mental Retardation, Autosomal Recessive 15; MRT15
Parent terms: is a autosomal recessive intellectual developmental disorder
